microRNA set: Csnk1a1
Species: Mus musculus
Database: miEAA, NPInter mature

microRNAs (40):
mmu-miR-106b-3p, mmu-miR-140-3p, mmu-miR-17-3p, mmu-miR-182-5p, mmu-miR-183-3p, mmu-miR-1954, mmu-miR-1b-5p, mmu-miR-20a-3p, mmu-miR-20b-3p, mmu-miR-216a-5p, mmu-miR-21a-3p, mmu-miR-297a-3p, mmu-miR-297b-3p, mmu-miR-297c-3p, mmu-miR-30a-3p, mmu-miR-30e-3p, mmu-miR-31-3p, mmu-miR-3471, mmu-miR-34b-3p, mmu-miR-350-3p, mmu-miR-381-3p, mmu-miR-466a-3p, mmu-miR-466b-3p, mmu-miR-466c-3p, mmu-miR-466d-3p,
mmu-miR-466e-3p, mmu-miR-467e-3p, mmu-miR-467g, mmu-miR-467h, mmu-miR-483-3p, mmu-miR-6240, mmu-miR-666-3p, mmu-miR-669b-5p, mmu-miR-703, mmu-miR-717, mmu-miR-743b-3p, mmu-miR-871-5p, mmu-miR-877-3p, mmu-miR-878-3p, mmu-miR-93-3p
